# estrogens

Organism: Homo sapiens
Source: Harmonizome dataset GeneRIF Biological Term Annotations
Set type: biological term
Association: gene-biological term associations from literature-supported statements describing functions of genes
Measurement: association by literature curation

Genes (73):
NME2, TNF, CXCL8, CYP27A1, LPA, PRL, FASN, HSD17B2, TNFSF11, AKR1C3, KLK14, SHBG, GPX4, NHERF1, SKP2, NR5A1, PGR, CYP17A1, OXT, HMGA1, UGT2B7, SERPING1, CYP1B1, WWOX, GNRH1,
BNIP2, EGFR, IGFBP1, SOST, ESR2, MMP3, CYP7B1, IL6, PDIA2, TFF1, HSD17B1, PAK1, PCSK9, GH1, CCND1, GPER1, KLK11, KCNH1, KLF5, XBP1, SULT1E1, PIM1, STS, RASSF1, MIF,
KLK10, BIRC5, CYP1A1, MAPK8, UGT1A, MMP9, AR, CDKN1B, SHOX, CKS1BP7, PPARGC1A, F3, ESR1, GSTP1, FOXO1, ABCB1, VEGFA, CYP19A1, PTH, MMP2, COMT, IGF1, FASLG
